# regulation of nephron tubule epithelial cell differentiation (GO:0072182)

Organism: Mus musculus
Source: miEAA, GO Annotations indirect mature

microRNAs (9):
mmu-miR-434-3p, mmu-miR-9-5p, mmu-miR-324-3p, mmu-miR-185-5p, mmu-miR-203-5p, mmu-miR-200a-3p, mmu-miR-690, mmu-miR-1894-5p, mmu-miR-680
